Organism: Aspergillus nidulans FGSC A4
Source: Gene Ontology annotations
Aspect: biological process
Evidence codes: IBA biological aspect of ancestor; IEA electronic annotation

Genes annotated directly (1):
- ANIA_08274 (putative mitochondrial DNA replication protein (Yhm2)): involved in, IBA; IEA

GO term: alpha-ketoglutarate transport
The directed movement of alpha-ketoglutarate into, out of or within a cell, or between cells, by means of some agent such as a transporter or pore.
Identifier: GO:0015742
Synonyms: 2-oxoglutarate transport
Parent terms: is a dicarboxylic acid transport
